# ZNF224 (zinc finger protein 224)

Organism: Homo sapiens
Source: ChEA3 tissue library, heart
Content: genes co-expressed with the factor in samples of this tissue

Co-expressed genes (300):
TTC14 MAP4K3 NPHP3 ZMYM6 TENT2 SCAF11 RELCH ZHX1 ODR4 ZDHHC17 MED23 COG3 IPO8 RUFY2 DDHD2 MIA3 ZNF234 CLK4 IBTK PAN3 RABEP1 ARNT STX7 STXBP3 EXOC1
CAPN7 SPAG9 DOP1A SECISBP2L CHM MKLN1 TRAPPC8 NEK1 CDC27 ZNF37A ATP11B MAP3K2 TMEM131 DNAJC13 WDR47 SOS1 OGT ZSCAN30 PARD3B LTN1 ZNF510 VPS54 MFN1 USP45 SOS2
BIVM UBE4A ZMYM5 UBR2 PPWD1 SCFD1 ZNF585B PIK3CA NAPB USO1 GTPBP10 SKIC3 ZNF354C STRN3 FKTN CEP44 NHLRC3 FBXL3 USP40 KIF5B ATRX PUS10 NAPEPLD HBS1L ZNF226
MORC3 ALS2 LMBRD2 ZNF568 ZFP28 HCFC2 ZMYND11 TSTD2 ENTPD5 KMT5B SPG11 SEPSECS DNAJC24 CCDC186 DCTN4 ZNF577 N4BP2L2 LATS1 KTN1 THUMPD1 ZNF570 ANGEL2 ZNF559 GOLGA1 KRIT1
HEATR5B PJA2 RBBP5 YTHDC2 ARHGEF7 STAG1 STAM2 NR2C2 ZFYVE16 NBN TANK KIF3A FNIP1 CLN5 KCTD18 ITCH NOL8 AKAP11 DCAF17 IFT172 MYNN FCHO2 ZNF461 RAB3GAP1 FAM13B
BLZF1 PIGF SNX13 RNF170 GIGYF2 TNRC6A ZNF841 ZNF654 PIK3C3 RNF111 USP16 RSPH3 MAGI1 ZNF229 ZFC3H1 PPP4R1L CDK19 OGA RAB22A RNF19A CDK13 DDX60L RABGEF1 SLC30A9 APPBP2
TBK1 KLHDC10 AKAP10 EEA1 USP25 SYNJ1 APPL2 IRAK4 ZNF791 TRPM7 PDE8A ZNF432 RBL2 RUFY3 ZNF45 PIBF1 ARFGEF1 ZNF17 SLC35F5 ARID4B ZNF780B FAM114A2 ZNF37BP ZNF621 VPS8
BRD10 MTRF1 RNASEL RPS6KC1 XIAP FHIP2A EFCAB7 IFNAR1 TRNT1 YIPF6 RSPRY1 ZNF285 UPF2 MINDY3 GIT2 SNAPC3 JMY MSANTD4 AGGF1 SPTLC2 PIGN ARHGAP12 PPP1R21 DPP8 TRAPPC6B
ZNF12 CAMSAP2 ZNF333 RBAK ATF2 COPS2 SEC24B TBC1D5 RCBTB2 ZFR TM2D1 CEP43 SEC22C ZNF615 CNEP1R1 GON4L GCLC ARB2A LYSMD3 KLHL27 DCAF10 MED17 TMOD2 SOCS4 GNPDA2
ARHGEF10 ZNF233 CGGBP1 ARHGAP21 ULK2 MIER1 NAA16 DDX6 USP8 RABL3 NAPG STT3B GOPC NMD3 ATF6 STK3 ARID4A KATNAL1 ABCA11P ZNF250 RASA2 FAM8A1 ZNF326 TPP2 CRYZL1
ECPAS HEMK2 NCBP1 VPS36 TMEM106B TAF2 ZNF776 GK5 ZNF230 HECTD1 TTC21B TDRD3 TBC1D12 PALS1 AASDH RECQL ICA1L ZFP14 EXOC5 USP48 AP5M1 ZNF33A ZFX TASOR MLH3
FAM76B CAPRIN2 ZBTB1 ZSCAN26 ZNF25 ANKRD26 CEPT1 MINDY2 NADK2 ZNF426 ZNF594 NKTR UBR1 YME1L1 SPIRE1 MBTPS1 ZNF449 FAN1 NUFIP2 CEP290 SEC23IP ZNF235 ARMC8 APC KDM4C
